RAP1A
Homo sapiens, Harmonizome dataset MSigDB Cancer Gene Co-expression Modules

RAP1A, member of RAS oncogene family. This gene encodes a member of the Ras family of small GTPases. The encoded protein undergoes a change in conformational state and activity, depending on whether it is bound to GTP or GDP. This protein is activated by several types of guanine nucleotide exchange factors (GEFs), and inactivated by two groups of GTPase-activating proteins (GAPs). The activation status of the encoded protein is therefore affected by the balance of intracellular levels of GEFs and GAPs. The encoded protein regulates signaling pathways that affect cell proliferation and adhesion, and may play a role in tumor malignancy. Pseudogenes of this gene have been defined on chromosomes 14 and 17. Alternative splicing results in multiple transcript variants. [provided by RefSeq, May 2014] (NCBI Entrez Gene Database, 5906)

Link: http://www.broadinstitute.org/gsea/msigdb/cards/MORF_RAP1A
Set type: co-expressed gene
Association: gene-gene associations by co-expression of genes across collections of microarray samples
Measurement: gene expression by microarray or RNA-seq

Genes (139):
ADGRL1, AGPS, AIMP1, AMFR, AQP5, AQP7, ATP6V0A2, ATP6V1B1, ATRX, BAHD1, BMS1, BPHL, BRCA1, C1orf216, CAMK2G, CCNF, CDK13, CDYL, CEP350, CHD3, CHD9, CLPX, CNOT2, COX6A2, CPSF4,
CSTF3, DCK, DDX46, DIMT1, DKK4, DNA2, DPT, DTNA, ECE2, EEF1AKMT3, EIF4E, EIF5B, ENTREP1, ERCC2, EXTL3, FIG4, FNTB, FRYL, GPATCH8, GRIK5, GRIP2, GSK3B, GTSE1, HIC2, HMGN4,
HNRNPL, HOXA11, HOXD4, HSPA13, HTR7, IL13, INPP5E, IPCEF1, IRF2, JAG1, JRK, KIAA0586, KLHDC10, KLHL18, KRT33A, LAIR1, LEPROTL1, LIAS, LPGAT1, LSM1, MC5R, MFN1, MFN2, MSH3, MSL3,
MSX1, MT4, MYCBP, NFYB, NKRF, NMT1, NR2C1, NRTN, NUMB, OPRL1, OSR1, PAX9, PAXIP1, PCF11, PCGF1, PEX3, PHF10, PIGB, PIGF, PIGR, PIK3C2A, PIK3CB, PLEKHB1, POLA1, POLR2K,
POLR3D, POP4, PPP5C, PRIM2, RAP1A, RB1, RBBP8, RFC1, SCAMP1, SEC23IP, SEC31A, SEC62, SFSWAP, SH2B1, SLC22A6, SLC24A1, SLC25A11, SLC2A1, SLC6A11, SMC5, SMG1, SPAST, SPEF1, SPRED2, SSTR5,
SYNJ2, TAF2, TAF5L, TBC1D22A, TMEM11, TMEM94, TPP2, TRIM27, TTI1, UTRN, YAF2, ZBTB22, ZNF292, ZNF500
